# R3/R4 cell fate commitment (GO:0007464)

Organism: Drosophila melanogaster
Source: FlyEnrichr library GO Biological Process 2018
Set type: genes annotated to a Gene Ontology biological process

Genes (15):
- kay (kayak)
- fz (frizzled)
- stan (starry night)
- lola (longitudinals lacking)
- Jra (Jun-related antigen)
- nej (nejire)
- N (Notch)
- Delta (delta)
- svp (seven up)
- scrib (scribble)
- bdg (bedraggled)
- pnt (pointed)
- aop (anterior open)
- Rala (Ras-like protein A)
- grh (grainy head)
